# POU2F1 (POU class 2 homeobox 1)

Organism: Homo sapiens
Source: ChEA3 tissue library, heart
Content: genes co-expressed with the factor in samples of this tissue

Co-expressed genes (300):
REST, KIAA1958, MMS22L, DICER1, ARID2, PRR14L, ZNF652, WAPL, STRBP, BRWD3, ZNF280C, TET1, ZNF660, AGO1, MCM8, ACVR2B, SLX4IP, WNK3, PRRC2C, KIF15, NIPBL, QSER1, TJP1, NUP155, FIRRM,
EXPH5, BRAF, CBX5, PRKDC, SETD2, POLA1, USP51, ADAM22, ZNF43, TPM3P9, NPAT, RFX3, XRCC2, SIN3A, BRIP1, ZNF124, SUV39H2, PSMD10P1, CPAP, CKAP5, HELLS, BRCA2, ZNF93, TNKS, NUP153,
TNRC6C, NR6A1, EBLN2, TOPBP1, ZNF852, WDHD1, ZNF85, ZNF107, SMC1A, SERINC5, ZNF792, STXBP5L, FGD6, ZNF207, DDHD1, TCF20, ICE2, MTPAP, MSL2, HNF1B, ZNF280B, RAD54L2, LIFR, RNF168, DDX46,
FLRT3, POLQ, GMPS, FAT3, UBN2, KDM6A, CEP135, CSPP1, RBM26, FUBP1, ZNF134, ZNF681, TOX3, CSE1L, MCF2L2, H1-3, BAZ1B, PTPN13, BPTF, TRIM33, ZBTB34, ZNF730, FAM169A, RBL1, SMARCC1,
CEP95, ECT2, PDS5B, ZGRF1, RTTN, MRE11, ZNF708, MAK, DTL, PUM1, ANAPC1, ZNF445, CNOT1, CCDC150, MPHOSPH9, FLVCR1, UNC5D, POLD3, ZNF571, ZNF714, DMTF1, DNA2, TRPM6, AC006042.8, RNFT2,
IPO9, PHACTR2P1, VEZT, CEP295, KIF24, ANKRD17, MIS18BP1, PBX1, ARHGAP32, GRK3, MAGI3, TLK2, ZNF195, EPHA6, LIN54, COL19A1, CHD6, LRP6, NUP50, MSH6, ZNF678, ZNF737, INTS2, TIAM2, ABI2,
ZDBF2, XRCC5, MSH2, MDM4, ATXN7, ESCO2, SMAD9, SLFN13, DDX18, PAXIP1, PRDM1, RP11-369K16.1, RP11-255H23.2, HUWE1, TCERG1, ZSCAN12, FZD3, SMC3, NUP160, DYDC2, UTP20, FANCD2, GEN1, ARHGAP19, RAD51AP1,
FNBP1L, ANKRD45, SP1, NASP, TOP2A, CFAP221, MYSM1, DDX52, STIL, RP11-420K14.6, PROM1, SELENOI, RBM12, SLC25A39P1, ZMYND8, SRRM1, TMED8, C5, WDR35, ZNF695, KIF18A, ZNF507, ZNF462, SLC60A2, CENPC,
BNIP3P17, DENND11, ERCC6L2, SKA1, TIAM1, CAPN13, CECR2, ZNF608, CCDC77, SFPQ, EZH2, MKI67, KIT, MTF2, ZNF254, ZNF451, KCNK10, CPSF3, U2SURP, SMARCAD1, SLC24A2, ZNF138, HELB, ICE1, CCDC14,
MLLT10, CTD-2339M3.1, ATP6V0A2, ZNF430, GSTCD, N4BP2, CNTRL, ZNF519, ZNF606, DEPDC1B, KMT2A, BOD1L1, LRIG3, ZMYM4, ARHGAP11A, NDC1, PCDH7, BTBD7, GPATCH2, CDC7, UGT1A1, RNF152, POLHP1, TNRC6B, FZD5,
PLPPR1, JMJD1C, ZNF551, TPR, FANCI, ALMS1, CHD8, POFUT3, SPEN, CCKBR, BTBD3, SMAD2, RAPGEF6, CCNT2, PARD6B, SENP1, AMOT, KSR2, PLCH1, MCM10, RTKN2, RSF1, MRPL42, TRIM71, MID1,
ANGEL2, GOLGA2P5, EXO1, ZNF236, ZNF426, ZNF486, NCBP3, CBL, RANBP2, MRTFB, ZNF100, EMSY, ZFP62, CPSF6, GRIN2B, FOXA1, ZNF480, AHCTF1, OTUD3, RP11-589M4.4, SRP72P2, FBXO5, SECISBP2, ZNF587, DDX17
